esophageal carcinoma
Homo sapiens, DISEASES (Jensen lab), experiments channel; confidence from 1 to 5

A esophageal cancer that has material basis in abnormally proliferating cells derives from epithelial cells.

Identifier: DOID:1107
Synonyms: cancer of esophagus; cancer of oesophagus; carcinoma of esophagus; carcinoma of oesophagus; esophageal carcinoma, somatic
Parent terms: is a carcinoma; is a esophageal cancer
Child terms with annotated genes: esophagus squamous cell carcinoma (42); esophagus adenocarcinoma (45)

Genes annotated directly: confidence 2, TIGA (29):
BRAP, NAA25, TTC28, ST6GAL1, HSCB, RPL6, HECTD4, PTPN11, ALDH2, ACAD10, HEATR3, ADH1B, RAB3C, RPL39L, ADH1C, CCDC117, PDE4D, PLCE1, ADH1A, CNEP1R1, ZNRF3, ADH7, TRAFD1, RUNX1, MAPKAPK5,
XBP1, TENT4B, CHEK2, ADH6

Genes annotated directly: confidence 1, TIGA (38):
- ANP32A (acidic nuclear phosphoprotein 32 family member A)
- ARHGEF37 (Rho guanine nucleotide exchange factor 37)
- CLIC6 (CLIC family member 6)
- CORO2B (coronin 2B)
- CSNK1A1 (casein kinase 1 alpha 1)
- ECRG4 (ECRG4 augurin precursor)
- EIF1 (eukaryotic translation initiation factor 1)
- ELP2 (elongator acetyltransferase complex subunit 2)
- EPG5 (ectopic P-granules 5 autophagy tethering factor)
- FKBP10 (FKBP prolyl isomerase 10)
- GAST (gastrin)
- HAP1 (huntingtin associated protein 1)
- IGFBP2 (insulin like growth factor binding protein 2)
- IGFBP5 (insulin like growth factor binding protein 5)
- JUP (junction plakoglobin)
- KLHL10 (kelch like family member 10)
- LRFN2 (leucine rich repeat and fibronectin type III domain containing 2)
- MOCOS (molybdenum cofactor sulfurase)
- NCK2 (NCK adaptor protein 2)
- NOC3L (NOC3 like DNA replication regulator)
- NT5C3B (5'-nucleotidase, cytosolic IIIB)
- P3H4 (prolyl 3-hydroxylase family member 4 (inactive))
- PSMG2 (proteasome assembly chaperone 2)
- PSTPIP2 (proline-serine-threonine phosphatase interacting protein 2)
- PTPN2 (protein tyrosine phosphatase non-receptor type 2)
- RPL37A (ribosomal protein L37a)
- RPRD1A (regulation of nuclear pre-mRNA domain containing 1A)
- SGSM2 (small G protein signaling modulator 2)
- SIGLEC15 (sialic acid binding Ig like lectin 15)
- SLC14A1 (solute carrier family 14 member 1 (Kidd blood group))
- SLC39A6 (solute carrier family 39 member 6)
- SMG6 (SMG6 nonsense mediated mRNA decay factor)
- SPESP1 (sperm equatorial segment protein 1)
- SRR (serine racemase)
- TBC1D12 (TBC1 domain family member 12)
- TSR1 (TSR1 ribosome maturation factor)
- UNC5CL (unc-5 family C-terminal like)
- UXS1 (UDP-glucuronate decarboxylase 1)

Further genes annotated to more specific terms (78):
ABCC5, ALDH1A2, AQP9, ASZ1, ATP1B2, BARX1, BLK, CASP10, CASP8, CD68, CEP72, CFTR, COMP, CRLF1, CRTC1, CTTNBP2, DNAH2, DNAJC18, DVL3, ECSCR, EFNB3, EIF2B5, EIF4A1, FAM120A, FAM120A2P,
FAM120AOS, FLACC1, FOXP1, FXR2, GAP43, GATA4, GDF7, HS1BP3, HTR3C, HTR3D, HTR3E, KHDRBS2, KLHL26, LDAH, MAS1L, MPDU1, MSRA, MZB1, NCBP1, OR10C1, OR11A1, OR12D2, OR12D3, OR14J1, OR2H1,
OR5V1, PLCL1, POLR2M, PROB1, PTPDC1, SAT2, SENP3, SHBG, SLC23A1, SMIM33, SOX15, SPATA24, STING1, STRADB, TDRD7, TMEM59L, TMOD1, TNFSF12, TNFSF13, TP53, TPPP, TRAK2, TSTD2, UBE2D2, WNK2,
WNT2, WRAP53, ZDHHC11B
